# ATOH8 (atonal bHLH transcription factor 8)

Organism: Homo sapiens
Source: ChEA3 tissue library, pancreas
Content: genes co-expressed with the factor in samples of this tissue

Co-expressed genes (300):
CD81, SCN1B, IGFBP4, STBD1, ID4, CDKN1A, TOLLIP, CEBPD, PCSK1N, INS, IER3, C2CD4B, EPAS1, MAPKAPK2, CABP7, DEPP1, RP11-476I15.6, RP11-529A4.12, WNT4, SOCS1, MXRA7, PTP4A3, FAM222A, ECEL1, PHC2,
RPS28P7, CST3, PITPNC1, ZMIZ1, GADD45G, SAMD11, HEBP2, MSC, ZNF853, FAM27B, KLF13, RP11-54C4.2, UBXN6, PLPPR2, CHST2, POMC, YWHAH, KCNH2, TUSC1, TBX2, JUND, JUNB, FLOT1, ZNF580, TSC22D1,
SMAD7, SPSB1, FAM228A, RASD1, PRR18, TIMP1, FURIN, ENG, KRTAP4-3, RAB11FIP5, ALKAL2, TPGS1, PLEKHM2, INS-IGF2, HAND2, MTCL3, GCGR, STUB1, AC073264.6, TSHZ1, BCL7B, NRSN2, GPR6, CHST8, RTL8B,
AC005943.2, RPS19BP1, SMPD1, SIX2, RAB24, SLC6A6, BTBD6, CNP, SAP30L, CIB1, RTL8C, TSR3, ZNF446, H1-10, STX1A, OLFM1, WNT5A, HCRT, CTD-2619J13.1, LMO2, ID1, PRRX1, ADM, GPS2, LIMS4,
VGF, NAPA, STX16-NPEPL1, DUSP8, PRKACA, ARF1, TMEM37, FBXL16, CXXC5, MRGPRE, BTG3, RNASEK, TFEB, GS1-164F24.1, KHDRBS3, AC007326.9, SPHK1, LMO1, TCEAL3, VN1R37P, NID2, NEURL1, LAMC3, KCNK3, SNX9,
OR52Q1P, DDRGK1, LRRC24, NKX2-6, ZFAND3, MAP1LC3A, EVA1A, ITM2B, GREM1, DIP2C, EIF1, SSU72, RP11-960H2.2, CHMP2A, SCAND1, SNCB, RRAGA, SAP30, SOX18, FOXF1, RP11-1134I14.4, APOBEC2, GPRIN1, KCNK12, SST,
RP4-682E18.1, NKX6-1, RP11-572P18.1, AVP, PDGFRB, AC000095.12, ZNF775, BSPRY, RNF19B, TERF2IP, SMARCD3, PRL, PTPRN, MNX1, KIAA0408, CD99, KDR, METRN, P4HB, UCHL1, ARL6IP4, SH3GLB1, SSR4, RP11-846F4.14, CHMP4B,
CAMK2B, DACH2, PSD, RP11-118G23.4, RP11-673E1.3, SAFB, ENDOG, NKX2-3, MME, RP11-32D4.1, EEIG1, TMEM61, CLEC14A, HMOX1, NLRP1, SIL1, PTPRM, GADD45B, MAPK8IP2, UBE2QL1, RP11-345E19.2, TMEM176A, MRFAP1, CNRIP1, IRF2BP1,
CALY, FOXR2, TMPRSS6, UNC5B, TECTB, RP11-354B3.1, B3GNT8, EFCC1, ZC3H7A, WDR45B, RUNDC3A, VOPP1, ZNF395, COX7A1, RP11-143N13.3, CDC34, DGCR5, CDH22, ABHD8, PDXP, SZRD1, IQSEC1, INSM1, RP11-167P23.4, RAI2,
KLF17P2, LCE2A, ZBTB4, PAMR1, ANKRD65, AC012314.1, AC012314.2, AC012314.3, AC012314.4, AC012314.5, AC012314.6, CRB3, RP11-116B19.2, HABP4, KLHDC8A, SMIM43, OR51B4, OR52N5, ATP6V0CP3, NLRP10, CD63, TNFRSF12A, GPR4, TTC36, KEAP1,
ARHGEF37, CDK2AP1, SH2B3, TTC39CP1, GNAS, GPSM1, TMEM151A, SMAP1, NFE2L2, TPRG1L, PSMC1P5, MYMK, MEF2D, ZNF358, R3HDM4, CLDN3, KRT10, MAGEA11, SEMG1, NDUFB1P2, RP11-351I21.6, CITED2, AC133104.2, WASL, ANGPTL4,
ALKBH5, RAPGEF1, CD14, RAB26, RP11-872D17.8, CCDC124, CRLF1, TBX3, AOPEP, PGBD5, PLA1A, AGPAT2, RP1-93L7.4, DRP2, OLIG1, ATF4, NOL3, RP11-345F18.1, DHRS7C, RP11-166J5.1, TICAM2, PNMA1, C11orf96, OR2M4, MYDGF
